GO term: response to salt
Species: Canis lupus familiaris
Database: Gene Ontology annotations
Description: Any process that results in a change in state or activity of a cell or an organism (in terms of movement, secretion, enzyme production, gene expression, etc.) as a result of a salt stimulus.
Identifier: GO:1902074
Parent terms: is a response to chemical
Child terms with annotated genes: cellular response to salt (2); response to sodium arsenite (2); response to sodium phosphate (3)
Aspect: biological process
Evidence codes: IEA electronic annotation

Genes annotated directly (2):
- NPR2 (natriuretic peptide receptor 2): involved in, IEA
- SLC12A3 (solute carrier family 12 member 3): involved in, IEA

Further genes annotated to more specific terms (5):
ALPL DAXX EDNRB FGF23 MAPK13
